Organism: Homo sapiens
Source: GeneSigDB
Tissue: Leukemia
Study organism: Human
Platform: Custom cDNA Array
Source paper: PMID 14749762, Table21

Genes (54):
- MCL1 (MCL1 apoptosis regulator, BCL2 family member)
- MAX (MYC associated transcriptional regulator X)
- FN1 (fibronectin 1)
- CTSB (cathepsin B)
- PKLR (pyruvate kinase L/R)
- CTSD (cathepsin D)
- TF (transferrin)
- TK1 (thymidine kinase 1)
- HP (haptoglobin)
- EGR2 (early growth response 2)
- SAT1 (spermidine/spermine N1-acetyltransferase 1)
- ADAM9 (ADAM metallopeptidase domain 9)
- UCHL3 (ubiquitin C-terminal hydrolase L3)
- THBS2 (thrombospondin 2)
- TGFBI (transforming growth factor beta induced)
- CDKN1B (cyclin dependent kinase inhibitor 1B)
- AMPD3 (adenosine monophosphate deaminase 3)
- RPS4X (ribosomal protein S4 X-linked)
- DUSP1 (dual specificity phosphatase 1)
- CCND3 (cyclin D3)
- ANP32B (acidic nuclear phosphoprotein 32 family member B)
- EGR1 (early growth response 1)
- LAMC1 (laminin subunit gamma 1)
- PCNA (proliferating cell nuclear antigen)
- ZFP36L1 (ZFP36 like 1 zinc finger CCCH-type)
- FOS (Fos proto-oncogene, AP-1 transcription factor subunit)
- JUN (Jun proto-oncogene, AP-1 transcription factor subunit)
- AKR1C4 (aldo-keto reductase family 1 member C4)
- MT-CYB (mitochondrially encoded cytochrome b)
- CDKN2A (cyclin dependent kinase inhibitor 2A)
- HLA-DRA (major histocompatibility complex, class II, DR alpha)
- CTPS1 (CTP synthase 1)
- KLF1 (KLF transcription factor 1)
- RFC2 (replication factor C subunit 2)
- CLPS (colipase)
- PLAU (plasminogen activator, urokinase)
- AMD1 (adenosylmethionine decarboxylase 1)
- STMN1 (stathmin 1)
- CTSL (cathepsin L)
- BRAF (B-Raf proto-oncogene, serine/threonine kinase)
- SOX2 (SRY-box transcription factor 2)
- RARA (retinoic acid receptor alpha)
- SELE (selectin E)
- SPARC (secreted protein acidic and cysteine rich)
- ACVRL1 (activin A receptor like type 1)
- FGFR1 (fibroblast growth factor receptor 1)
- TIMP1 (TIMP metallopeptidase inhibitor 1)
- PPP2R5D (protein phosphatase 2 regulatory subunit B'delta)
- MYC (MYC proto-oncogene, bHLH transcription factor)
- CD59 (CD59 molecule (CD59 blood group))
- COL6A1 (collagen type VI alpha 1 chain)
- HBA1 (hemoglobin subunit alpha 1)
- CSF3R (colony stimulating factor 3 receptor)
- CCND1 (cyclin D1)

Signature: Leukemia_Staber04_58genes
Table 2. Statistically significant named genes with over-/underexpression at relapse
